UNII-TO043KKB9C
Homo sapiens, DSigDB

Evidence: Therapeutic Target Database

Drug s (4):
PDE4A PDE4B PDE4C PDE4D
